small GTPase binding
Macaca mulatta, Gene Ontology annotations

Binding to a small monomeric GTPase.

Identifier: GO:0031267
Parent terms: is a GTPase binding
Aspect: molecular function
Evidence codes: IBA biological aspect of ancestor; IEA electronic annotation; ISS sequence or structural similarity

Genes annotated directly (2):
- ATP6AP1 (ATPase H+ transporting accessory protein 1): enables, IEA; ISS
- CYFIP1 (cytoplasmic FMR1 interacting protein 1): enables, IEA | contributes to, IEA

Genes annotated directly: enables, IEA (187):
ABCA1, ACAP2, AKAP13, ANKRD27, AP1G1, AP3M1, ARHGAP1, ARHGAP44, ARHGDIB, ARHGEF16, ARHGEF2, BICD1, BICD2, BICDL2, C9orf72, CDC42SE1, CDC42SE2, CHM, CIB1, CIMAP3, CORO1C, CSE1L, CYFIP2, CYRIA, CYRIB,
DAAM1, DAAM2, DENND1A, DENND1B, DGKI, DIAPH1, DIAPH2, DIAPH3, DNM1L, DOCK10, DOCK7, DRC4, DVL2, DVL3, ECT2, EHD1, EPS8, EVI5L, EXOC2, EXOC5, EXOC8, EXPH5, F6UKE7, FGD1, FGF17,
FLNA, FMNL1, FMNL2, FMNL3, GARRE1, GOLGA5, HACE1, HPS4, HPS6, IFT20, INF2, IPO11, IPO13, IPO4, IPO5, IPO7, IPO8, IPO9, IQGAP1, IQGAP2, IQGAP3, KIF3B, KPNB1, LRRK2, LZTR1,
MAPKAP1, MICAL1, MLPH, MTSS2, MYCBP2, MYO1C, MYO5A, MYO5B, MYRIP, NCF2, NDC1, NDRG1, NGFR, NOX1, NOXA1, NUTF2, NXT1, OCRL, PAK2, PDE6D, PEX5, PEX5L, PFN1, PICALM, PIH1D2,
PKN1, PKN2, PKN3, PLCE1, PPP6R1, PRKCH, RAB11FIP1, RAB11FIP2, RAB11FIP3, RAB11FIP4, RAB11FIP5, RAB34, RAB3GAP1, RAF1, RALBP1, RANBP10, RANBP17, RANBP2, RAP1A, RAP1GAP, RAPGEF4, RAPGEF6, RASGRP3, RASSF1, RBSN,
RCC1, RGL3, RGP1, RHOBTB3, RIC1, RIMS1, RIMS2, RIMS3, RIMS4, RNF152, RNF41, ROCK1, ROCK2, RPH3A, RPH3AL, RPTOR, RTKN, RUSC2, SGSM1, SGSM2, SGSM3, SH3BP4, SIKE1, SOD1, SORL1,
SRGAP1, SRGAP2, STRIP1, STRN3, SYTL1, SYTL2, SYTL3, SYTL4, SYTL5, TBC1D13, TBC1D20, TBC1D21, TBC1D30, TBC1D7, TMEM127, TNFAIP1, TNPO1, TNPO2, TNPO3, TSC2, TSPAN6, ULK1, UNC13D, USP33, USP6NL,
WAS, WDR44, WHAMM, XPO1, XPO4, XPO5, XPO6, XPO7, XPOT, YIPF1, YIPF2, YWHAH

Genes annotated directly: enables, IEA; IBA (7):
ANKFY1 DENND5A DENND5B GGA1 GGA2 GGA3 RANGAP1

Genes annotated directly: enables, IBA; IEA (10):
ALS2, DENND10, DOCK4, LOC695887, MICALL1, RAB3GAP2, RABGAP1, RANGRF, RCC2, RIN3

Genes annotated directly: enables, IBA (29):
- ALS2CL (ALS2 C-terminal like)
- C7H15orf62 (chromosome 7 C15orf62 homolog)
- CCDC186 (coiled-coil domain containing 186)
- CDC42EP1 (CDC42 effector protein 1)
- CDC42EP3 (CDC42 effector protein 3)
- CDC42EP4 (CDC42 effector protein 4)
- DOCK1 (dedicator of cytokinesis 1)
- DOCK2 (dedicator of cytokinesis 2)
- DOCK3 (dedicator of cytokinesis 3)
- DOCK5 (dedicator of cytokinesis 5)
- EHBP1 (EH domain binding protein 1)
- EHBP1L1 (EH domain binding protein 1 like 1)
- GAPVD1 (GTPase activating protein and VPS9 domains 1)
- GIT1 (GIT ArfGAP 1)
- GIT2 (GIT ArfGAP 2)
- GOLGA4 (golgin A4)
- KNTC1 (kinetochore associated 1)
- PLEKHG1 (pleckstrin homology and RhoGEF domain containing G1)
- PLEKHG2 (pleckstrin homology and RhoGEF domain containing G2)
- PLEKHG3 (pleckstrin homology and RhoGEF domain containing G3)
- RABGAP1L (RAB GTPase activating protein 1 like)
- RILPL1 (Rab interacting lysosomal protein like 1)
- RILPL2 (Rab interacting lysosomal protein like 2)
- RIN1 (Ras and Rab interactor 1)
- RIN2 (Ras and Rab interactor 2)
- RINL (Ras and Rab interactor like)
- TRIP11 (thyroid hormone receptor interactor 11)
- VPS39 (VPS39 subunit of HOPS complex)
- VPS9D1 (VPS9 domain containing 1)

Genes annotated directly: contributes to, IEA (4):
- BRK1 (BRICK1 subunit of SCAR/WAVE actin nucleating complex)
- NCKAP1 (NCK associated protein 1)
- PAK1 (p21 (RAC1) activated kinase 1)
- WASF1 (WASP family member 1)
